# I-BRD9

Organism: Homo sapiens
Source: Probes & Drugs

Targets (7):
- BRD4 (bromodomain containing 4): biochemical pActivity 5.12
- BRD7 (bromodomain containing 7): biochemical pActivity 6.4
- BRD9 (bromodomain containing 9): binding agent, antagonist; biochemical pActivity 7.1; cellular pActivity 6.95
- BRPF1 (bromodomain and PHD finger containing 1): biochemical pActivity 5.28
- CECR2 (CECR2 histone acetyl-lysine reader): biochemical pActivity 6.78
- CREBBP (CREB binding lysine acetyltransferase): biochemical pActivity 5.82
- EP300 (EP300 lysine acetyltransferase): biochemical pActivity 6.11
